GO term: omegasome membrane
Species: Bos taurus
Database: Gene Ontology annotations
Description: Any membrane that is part of an omegasome.
Identifier: GO:1903349
Parent terms: is a bounding membrane of organelle; part of omegasome
Child terms with annotated genes: extrinsic component of omegasome membrane (1)
Aspect: cellular component
Evidence codes: IEA electronic annotation

Genes annotated directly (2):
- ULK1 (unc-51 like autophagy activating kinase 1): located in, IEA
- EMC6 (ER membrane protein complex subunit 6): located in, IEA

Further genes annotated to more specific terms (1):
- ATG14 (autophagy related 14)
